Set: Permethrin
Species: Homo sapiens
Database: Harmonizome dataset CTD Gene-Chemical Interactions
Description: A cyclopropanecarboxylate ester in which the esterifying alcohol is 3-phenoxybenzyl alcohol and the cyclopropane ring is substituted with a 2,2-dichlorovinyl group and with gem-dimethyl groups. (Chemical Entities of Biological Interest Ontology, CHEBI_34911)
Link: http://ctdbase.org/detail.go?type=chem&acc=D026023
Set type: chemical
Association: gene-chemical associations by manual literature curation
Measurement: association by literature curation

Genes (54):
- ALPL (alkaline phosphatase, biomineralization associated)
- AR (androgen receptor)
- CHRM2 (cholinergic receptor muscarinic 2)
- CYP3A4 (cytochrome P450 family 3 subfamily A member 4)
- SLC6A3 (solute carrier family 6 member 3)
- NR4A2 (nuclear receptor subfamily 4 group A member 2)
- JUN (Jun proto-oncogene, AP-1 transcription factor subunit)
- SNCA (synuclein alpha)
- ADCY1 (adenylate cyclase 1)
- ESR1 (estrogen receptor 1)
- ABAT (4-aminobutyrate aminotransferase)
- NR1I3 (nuclear receptor subfamily 1 group I member 3)
- CYP1A2 (cytochrome P450 family 1 subfamily A member 2)
- GSR (glutathione-disulfide reductase)
- CYP11A1 (cytochrome P450 family 11 subfamily A member 1)
- HEXB (hexosaminidase subunit beta)
- CES1 (carboxylesterase 1)
- GH1 (growth hormone 1)
- KMT2A (lysine methyltransferase 2A)
- BAX (BCL2 associated X, apoptosis regulator)
- MPO (myeloperoxidase)
- RELA (RELA proto-oncogene, NF-kB subunit)
- FOS (Fos proto-oncogene, AP-1 transcription factor subunit)
- TNF (tumor necrosis factor)
- CYP2B6 (cytochrome P450 family 2 subfamily B member 6)
- AK1 (adenylate kinase 1)
- CES2 (carboxylesterase 2)
- GPX1 (glutathione peroxidase 1)
- TDO2 (tryptophan 2,3-dioxygenase)
- CYP2C19 (cytochrome P450 family 2 subfamily C member 19)
- NCOA1 (nuclear receptor coactivator 1)
- MAP2 (microtubule associated protein 2)
- TP53 (tumor protein p53)
- IL2 (interleukin 2)
- GFAP (glial fibrillary acidic protein)
- PGR (progesterone receptor)
- CHAT (choline O-acetyltransferase)
- ABCG2 (ATP binding cassette subfamily G member 2 (JR blood group))
- CYP1A1 (cytochrome P450 family 1 subfamily A member 1)
- CAT (catalase)
- BCHE (butyrylcholinesterase)
- ACHE (acetylcholinesterase (Yt blood group))
- TH (tyrosine hydroxylase)
- SOD1 (superoxide dismutase 1)
- EGF (epidermal growth factor)
- ERBB2 (erb-b2 receptor tyrosine kinase 2)
- SCN10A (sodium voltage-gated channel alpha subunit 10)
- GGT1 (gamma-glutamyltransferase 1)
- CCL5 (C-C motif chemokine ligand 5)
- STAR (steroidogenic acute regulatory protein)
- ALB (albumin)
- IL1B (interleukin 1 beta)
- NR1I2 (nuclear receptor subfamily 1 group I member 2)
- IFNG (interferon gamma)
